# rab3a

Organism: Homo sapiens
Source: Harmonizome dataset GeneRIF Biological Term Annotations
Set type: biological term
Association: gene-biological term associations from literature-supported statements describing functions of genes
Measurement: association by literature curation

RAB3A, member RAS oncogene family.  (NCBI Entrez Gene Database, 5864)

Genes (10):
- UNC13A (unc-13 homolog A)
- RPH3A (rabphilin 3A)
- RIMS2 (regulating synaptic membrane exocytosis 2)
- SYTL4 (synaptotagmin like 4)
- RAB3A (RAB3A, member RAS oncogene family)
- RIMS1 (regulating synaptic membrane exocytosis 1)
- SNCA (synuclein alpha)
- RAP1GDS1 (Rap1 GTPase-GDP dissociation stimulator 1)
- RAPGEF3 (Rap guanine nucleotide exchange factor 3)
- MYO5A (myosin VA)
